microRNA set: TMEM14EP
Species: Homo sapiens
Database: miEAA, NPInter precursor

microRNAs (1):
hsa-mir-30c-1
